Organism: Homo sapiens
Source: miEAA, miRTarBase mature

microRNAs (1):
- hsa-miR-615-3p

microRNA set: HGSNAT
